# mac mice data

Organism: Homo sapiens
Source: Enrichr library Enrichr Users Contributed Lists 2020
Set type: gene lists contributed by users
Resource: https://maayanlab.cloud/Enrichr

Genes (28):
- CXCL3 (C-X-C motif chemokine ligand 3)
- IFIT1 (interferon induced protein with tetratricopeptide repeats 1)
- CCL4L1 (C-C motif chemokine ligand 4 like 1)
- ANKRD22 (ankyrin repeat domain 22)
- HLA-DRB5 (major histocompatibility complex, class II, DR beta 5)
- HLA-DRB4 (major histocompatibility complex, class II, DR beta 4)
- SLC25A26 (solute carrier family 25 member 26)
- TNFSF14 (TNF superfamily member 14)
- MS4A4E (membrane spanning 4-domains A4E)
- MS4A4A (membrane spanning 4-domains A4A)
- CCL4L2 (C-C motif chemokine ligand 4 like 2)
- HLA-DRB3 (major histocompatibility complex, class II, DR beta 3)
- MT1X (metallothionein 1X)
- NELL2 (neural EGFL like 2)
- CCL4 (C-C motif chemokine ligand 4)
- CENPK (centromere protein K)
- HLA-DRB1 (major histocompatibility complex, class II, DR beta 1)
- IFIT1B (interferon induced protein with tetratricopeptide repeats 1B)
- SLC2A14 (solute carrier family 2 member 14)
- NT5C3A (5'-nucleotidase, cytosolic IIIA)
- PDGFB (platelet derived growth factor subunit B)
- SLC2A3 (solute carrier family 2 member 3)
- MT2A (metallothionein 2A)
- HNRNPU (heterogeneous nuclear ribonucleoprotein U)
- ZBP1 (Z-DNA binding protein 1)
- IDO1 (indoleamine 2,3-dioxygenase 1)
- CXCL1 (C-X-C motif chemokine ligand 1)
- CXCL2 (C-X-C motif chemokine ligand 2)
